Set: Anemia (part 2 of 2)
Species: Homo sapiens
Database: Harmonizome dataset DISEASES Text-mining Gene-Disease Association Evidence Scores 2025
Description: A reduction in the number of circulating erythrocytes or in the quantity of hemoglobin. (Experimental Factor Ontology, EFO_0004272)
Set type: disease
Association: gene-disease associations from automated text-mining of biomedical literature
Measurement: association by text-mining

Genes, continued:
LIPA, IFNL1, FRZB, SP3, TNFSF12, EPRS1, HK2, LALBA, AK2, KDM5A, PMEL, SELENOP, BHMT, BABAM1, MKI67, HUWE1, UQCRFS1, RPL14, FGB, S100A12, ETNK1, ODC1, MMAB, STIM2, SWSAP1,
BRDT, IRF2, LIN28B, KCNQ1, TMOD4, CD3D, SNAI2, SURF1, BMP1, PTGER4, EPHA2, MAPK11, DBF4, SMARCA1, KDM4A, UNC93B1, EIF4G1, RBM15, NR0B2, BABAM2, CCNG1, CEBPE, MICB, APOA2, SCARA5,
RPS18, SLC39A6, DDC, DDX21, LIPC, TOMM20, SKP2, UBE2V2, IL17RA, MAGEA3, CRLF2, MPIG6B, GTF2H5, GCH1, KLRB1, LBP, ITPR1, BCL2A1, PSMB4, SLC22A2, POLR1D, POLE2, TXNDC9, HROB, AGXT,
LY9, USP18, CHD1, MCPH1, PCNT, RNASE3, ASS1, PRDM16, RPS6KA3, FDXR, NPC1, ABCB4, PUS3, MMP8, ARRB2, RNF20, DLL3, TFF3, USP9X, DAPK1, MMP7, MEF2C, GET1, SCD, SUCO,
SYCP3, TFE3, BCL10, RARS1, QPCTL, BTLA, PRKCD, MC1R, LGALS9C, SHMT1, TGFBR3, COL4A3, APOBEC3A, KRT18, RANBP2, LAP3, TIMD4, AQP2, SLC28A3, TFEB, H2BC1, PRMT1, ISCA2, RPS16, DNASE1,
SGK1, INPP5D, BOLA3, PUS7, RUVBL2, MLST8, RPS9, KIR2DL3, CMA1, H2BC12, LRRK2, NDUFA2, RBPJ, SAA2-SAA4, ICOSLG, RASSF1, MCOLN1, PAX3, SLC12A6, RPS27L, TONSL, H2BC3, CD177, SLC34A3, TRIM10,
NUBPL, ABCE1, MAPK8IP1, KLRC2, CDK5, CYP21A2, LGALS9B, AKR1B1, CTCFL, DDIT4, ADAM10, H2BC9, TXN2, ICAM3, POLE3, MAPK12, TELO2, DLK1, LARS1, SOD3, MAPK13, RHO, JAG2, FAM234A, XPO7,
CXCL16, RGMA, PAX2, ATG13, ACD, LUC7L2, CENPB, SMC6, H2BC17, RFC2, DBH, CTH, WNT1, IRGM, TYRO3, YWHAZ, SOX3, DDX56, NLRP12, CABIN1, LGALS1, ATG3, S1PR1, H2BW1, ESPN,
FABP4, CETN2, CSDE1, UBN1, FMC1-LUC7L2, H2BW2, TXNIP, COQ2, TNFSF9, ID4, SAA4, RACK1, KIR3DL1, SMIM1, IL32, UCP1, RPL28, IGLL1, PRPF40B, ALKBH1, PDGFA, TSC1, AXIN2, COL4A1, ALCAM,
CA3, TTC7A, SHPRH, FBN1, RAB5A, SRCAP, FOXP1, SERPIND1, ZKSCAN7, NAPSA, GZMM, HSH2D, ADORA2B, SLC22A5, SCIN, WRNIP1, H2BC18, XPC, CSF2RA, CELA1, TBX5, SLC12A1, NEIL2, LGALS3BP, PTPN2,
NCKAP1L, SFXN2, CISD1, IL33R, DUSP1, STAG1, SUCLA2, SERPINA7, TRADD, FUNDC1, HADHA, H2BC14, PC, HCK, MAFK, PABPC1, STAB2, CLPP, CCNH, RPL23A, OAS1, FASN, ESAM, PSEN1, AREG,
TLN1, ASZ1, SARS1, TENT4B, WWOX, CPT2, EFNB2, ALDH18A1, EED, SERPINA6, HDAC10, AHCY, TBXAS1, PAPOLG, OPRM1, RPL10A, PYCARD, MYCL, SENP3, NUBP1, GLI2, ARAF, COL3A1, GRP, TRIM63,
OR51B5, MRPS7, DGCR8, STEAP2, TXNRD2, ITGAD, MUC16, GART, LMNB2, FREM3, POLA1, POR, AARS1, H3-3A, SLC23A2, LPIN1, RARG, SORD, DSG1, NR2F2, RPL37, SLC6A4, PTPN6, OSTF1, EFS,
PKHD1, CES1, ATP5PO, CENPV, RDX, PAPOLA, MS4A1, NEK2, UBE2B, SEC13, APLN, CNTNAP2, CLDN18, EZR, HOXA7, PIAS4, BTBD9, CORO1A, ITPR3, PKD1, SFXN5, CCL8, ENTPD8, FCAR, FLCN,
NEFL, CEBPD, EIF4A1, FIS1, MAP3K1, AARS2, SENP6, SLC23A1, FOXA1, BAK1, DEFB4A, PPP1CA, RASA3, CTNNA1, SLC26A3, PODXL, EHMT1, RBFOX3, P4HTM, RPS6KA1, CD93, MAP1A, TRIM58, ACAN, HFM1,
RPS2, BMX, TRIM5, CTBP2, NUTM1, CHD3, SIRT7, IL5RA, IBSP, HNRNPU, IL18R1, S100A4, MSR1, MMP13, RARS2, LIAS, INSM1, ATIC, PRNP, CD3G, RBL2, ABRAXAS2, NCR2, OXCT1, AKT3,
SOCS2, BST2, SLC38A5, RFC5, SAR1B, CRYZ, PTN, EPHA1, APOC2, ACLY, TNFRSF14, CCNT1, PIM2, ITGA5, IL19, GBA2, TCF4, UBE2W, EXOC6, LBR, LRG1, FGD1, PAF1, NEDD4, SALL1,
NDUFAF3, BCS1L, PEPD, VASP, DARS2, NAT2, OR2AG1, PPARGC1B, ARID2, ZNF410, USP11, IFI16, HRK, EMCN, NR0B1, CBX3, TRRAP, RXRA, ATP6V1B1, POMP, APOBEC3G, PKD2, APLF, CRKL, LYL1,
SLC20A1, IMMT, HNRNPDL, CNTF, NMD3, COX15, STMN1, IGF2R, STK4, LYVE1, DNAL1, DRD2, KLRG1, SMAD6, CFD, GP2, MFN1, GNAQ, GFM1, MAFG, CRYGC, ATP8B1, MUC6, POLD2, F11R,
USP15, UPF2, UBE2A, CIAPIN1, COPS5, IHH, RIOK2, GUF1, MCM5, RING1, TDO2, SEC24D, ATP11A, KDM3A, EIF4A2, SLC9A1, RPS8, PUS10, CIAO2B, DLL1, PPP1R3A, BTD, MARS2, PTBP1, FLI1,
HOXA11, FOXN1, ERMAP, GALC, RFX6, COL4A5, PAPOLB, SGO1, IMPDH1, ASGR1, POSTN, FOXA2, NPR3, NUBP2, KARS1, AFDN, RPL7A, FGG, HSPA1A, SH2D3A, RBP4, MAP2K2, BATF, PTS, USP3,
RAD23A, LRP1B, CCL1, CUL4B, BIK, BTRC, PANK2, CD82, PSAT1, MAP2K4, IL1R2, SLC22A1, ASXL2, PRSS58, PADI4, ABCC3, TRIM24, FER, POLE4, NDUFS4, CD300E, USP14, TNKS2, DSG3, HNRNPA2B1,
PTK2B, HAO1, DYNC1I2, CALCOCO2, PROS1, ANGPTL3, ENTPD3, FABP3, TSG101, EFL1, NPC2, TICRR, PEG10, SLC16A1, GNPTAB, A4GALT, BCL2L10, POU2AF1, SLC29A2, RORC, CARD9, GALNT3, NLRP5, ZPR1, WDR18,
SESN2, HLA-DPA1, MPG, MAP1LC3A, TDP2, CSNK2B, SLC39A1, SMUG1, ALOX12, SLC52A2, SETMAR, UBE2V1, CFL1, EGR2, HDAC7, IKZF2, REG3A, THRB, JARID2, PTGDR, SPIDR, CCNB2, TECR, ABCG1, SLC5A5,
SHKBP1, CACNA1E, DHCR24, MYH7, SMURF1, PSMB5, IL21, SCO1, HNRNPK, POLR1A, LIPE, MAG, KAT6B, ALKBH2, OTUB1, MFGE8, XPO5, RNASE2, DHX58, DEPTOR, RNF43, PLEC, DGUOK, LPP, SPHK2,
EPHX1, OAT, PDK1, TMPO, FOXD1, EIF4A3, L3MBTL1, THBS2, CCS, WAPL, GAR1, NTSR1, LRTOMT, ST14, RASGRP1, BYSL, JAGN1, CDC50A, PDE4A, PRAME, SMO, RTL10, TRMU, LZTR1, SFXN3,
SOX4, SLC25A19, TFF2, SLC28A2, PAXX, DCD, MAPKAPK2, PLAGL1, SRXN1, LIFR, UTP4, PPIF, C1QBP, NEUROD1, COL2A1, GLIS3, TNFSF15, PTPRD, ACTA2, ZFP36, MCU, OR51B2, PSMD14, CAMLG, FOSB,
TCF7, PLK4, DNM2, PLAUR, NBAS, OLR1, PGM3, CBY1, SOS2, ITPKC, GHSR, INHA, NRL, TMPRSS15, PSEN2, TUBB1, DDX47, HPR, KIF11, ICAM2, CASP2, TRIP13, PICALM, INF2, LHCGR,
CSN3, PCCA, FLNC, PRDX6, MAGEA4, ATP13A2, CYP2R1, TCF7L2, EMG1, GOT1, BMP15, GTF2H1, CA5A, PIK3R2, PNMA2, NFE2L3, USH2A, CENPF, BOLA2, TRPV4, ABCC5, HEY1, MARS1, UVSSA, P4HB,
ZEB2, PPP1R15A, ATP4B, DUSP5, PTGIR, STOML3, USP28, FPGS, HCRT, IRF2BP2, ATG14, DEFB1, BUB3, ATP6V0A4, ANGPTL4, MTAP, E2F8, APOBEC3C, GNE, NPTN, TMCC2, LCP2, GABBR2, ENPP3, GOLGB1,
FTMT, SLC44A4, GIP, HSD11B2, LRP4, CITED2, TARDBP, PLIN1, KLF11, SATB1, RPL12, SUFU, CXCL3, CPT1A, ATP5IF1, DCN, RSPO1, CHTF18, PDLIM7, MN1, RPS13, METTL3, ASAH1, RNASE1, HORMAD1,
IFIT3, WNT4, ACADM, ASPM, NFE2L1, RPL36AL, IFI44, IFI27, CLDN5, NECTIN2, CA6, MMP12, ELL, HTRA2, NOTCH4, AGRN, SAR1A, TPX2, IRS2, IFNL2, UFSP1, PDX1, LRP6, CCL26, UPF3A,
DYRK1A, MBD4, CIAO3, THRA, TICAM1, ABCA4, MYBL2, KIF5B, LCP1, DOHH, DUT, SLC34A2, CPB1, CD96, PYDC1, TIGAR, UBR5, ESPL1, PCSK1N, ERG, SUPT5H, SLC22A4, CD160, SLC22A17, SLC25A13,
CYP51A1, PHF8, DIAPH1, GLIS2, WDR11, PPIB, RFC4, UCHL5, CCNE2, FSCN1, TRPV5, AZGP1, HJURP, YIPF1, C11orf65, PFN1, TIE1, UFC1, INSM2, RASA4, IL1RAP, TACC3, PTMA, NRF1, AMPD3,
ETV2, HPGD, CSMD1, KLF13, GPKOW, RORA, BAG1, NME2, FDX1, SLC26A4, TP73, NPHP3, HTR1A, CPA3, SLC7A5, CENPT, ANG, CA4, CARS1, PNPO, WDR5, RNASEL, CENPE, BMP5, SLC16A3,
GGTLC3, RAB11A, RIPK2, PDXK, HOXA5, DDX1, PYGM, RPS6KA2, CASP6, RNF213, CAPN1, NRG1, RPL34, GOLGA4, GLI3, PRDX4, USF2, HELLS, LDHAL6B, CBX1, CCDC6, JCHAIN, FOXL2, NUMBL, APRT,
FARS2, PNMA3, SAMD14, BST1, KLF6, TXK, EZH1, ALYREF, ANXA7, TLN2, TRPM7, CHAF1B, WFS1, CTRC, SGPL1, PRKAR1A, RETREG1, PYGL, MMP10, CDC14A, SETD1B, SCAI, JUND, ETS2, UCN,
PIGR, ADRB1, FCRL4, BRD9, BOLA2B, LAT, NBR1, FLNB, RPLP2, AKR1C3, PTPMT1, PRSS3, EPX, FGF19, PLK2, FIGNL1, TERF2IP, AHI1, RBCK1, ABCA3, RBBP4, IDS, GATA5, PRDM9, KLF5,
MMP14, CA13, NEK1, MIMS2, CUL5, HPD, IFI44L, RC3H1, FDX2, MTHFD2, TAF1, INVS, GAD1, CYP4F2, P2RX7, RNF31, TOX, ROCK1, AGO1, DDAH2, TPM1, SDHAF2, NPHP4, ITGB7, TRUB1,
CA12, SNRPN, CD2AP, KMT5A, NR1D1, PLA2G7, PSMG2, MUC4, F13A1, TRAF1, RPL32, PANX1, TRPA1, IL24, ALKBH3, USP4, HTR2A, APOA5, PFKFB3, ATXN3, HLA-DRA, TSPO, TACR1, LAMA4, TRDMT1,
NUMB, RHEX, RPL21, CTSC, BCOR, CXCR6, NDOR1, SFTPD, PTTG1, ITCH, TPH1, ANKRD11, OR52A5, PAICS, MSX2, YARS1, HMMR, SFTPC, RPL22L1, DAP, MS4A3, NDC80, EXD2, NCOA2, CDR2,
AKT1S1, EARS2, XRN2, ZMPSTE24, MPI, RPL3L, HDC, IRF6, MAPK7, PHOX2B, CALB1, PRSS2, LILRB2, RUBCN, BBOX1, SLC6A2, HDAC5, MAP2K3, SREBF2, SLC25A20, XRN1, NUF2, TUBB3, ILK, GTF2B,
RAN, CNDP2, NKTR, CNOT1, CARM1, XAB2, RPS5, UFSP2, FSHR, BTNL2, FERMT1, OXTR, CEACAM1, NFIA, FOXN2, SLC7A1, RAPGEF1, CHKA, CIB1, CACNA1A, SEC23A, AP2M1, SUB1, USP5, GNL2,
YIPF2, TENT4A, GFER, DDX39B, APOA4, C1QA, MCHR1, LAMB3, CDC25B, CFL2, RBBP7, IFNLR1, DVL1, SLC52A3, NOP56, PIAS2, STOML1, ETFA, SCN10A, PHKA2, HCFC1, GTF2H2, KDM2B, KDM2A, SPOP,
SLC15A1, GAB2, ECE1, FLG2, PLCE1, EXO5, L1CAM, PTGDS, LONP1, NR4A1, KDM5B, PLK3, ARSA, HEMGN, GSS, PGRMC1, THSD7A, POU2F3, CSK, SMARCC1, NOX5, IL36RN, SMG6, KDM4B, PROX1,
BCL11B, LGI1, TGFBI, IKBKE, SLAMF6, SLC4A4, CBX8, ACADVL, PPP2R2A, PDK4, SFRP1, PLA2G10, RPP30, TBL1XR1, TYROBP, CD5L, LAIR1, FAM53B, MTTP, DUX4, SLC45A2, AFF2, GTF2H2C, SSX2, DDAH1,
CDC73, CD151, HEXIM1, PTGIS, CDC5L, DDX4, GRIN2A, SLC16A4, FLAD1, IL26, GNA11, FNDC5, DDX5, BACH1, C9orf72, NME1, S1PR5, HPSE, YBX1, IL37, GPR161, LDHAL6A, PLPP2, SYCE1, MAML3,
CYP7A1, CELA3B, RPL36A, NTF3, IPO4, MAML1, OGT, FDPS, BLOC1S6, DPYSL5, EFNA5, MAPKAP1, COASY, CAD, NTS, INCENP, MYBPH, KLF10, SAT1, CCL24, IL34, VPS45, USP2, MXI1, DUSP22,
TCHH, CARS2, ETV4, CA7, UBE2C, CDKN2D, FFAR2, GTF2I, NR5A1, HERC3, PLA2G4A, CTTN, CHAC1, HEATR3, ESS2, ACTN4, RPS21, CLEC4M, DACT1, IL13RA2, SLC22A7, MX2, USF1, SOX1, PCCB,
SULT1E1, MC3R, PREP, NOP58, OR52A1, DDR2, SLC25A15, CCR8, RARB, TRIM25, TCF15, PTGES, FLG, BDH2, LTB, MAP1B, INPP4B, MTO1, ANKRD37, CA14, PDIA3, VSIG4, USP8, HARS1, HOXB13,
CCL25, BAZ1A, PROP1, PTF1A, SEC24C, TLX1, CARD14, ACTL6A, CYBC1, B4GALNT2, RELN, SPTBN2, SLIT3, FTCD, SUCLG1, ACSS2, FCN1, ACAD8, APEX2, ROCK2, SFRP2, MAPK8IP2, COL4A2, MORF4L1, CEACAM6,
ETFDH, NTN1, EPHB2, RPL41, MLN, CTF1, GSK3A, MUC5B, PHB2, GDF9, SERPINB2, C4BPA, DMRT1, GADD45B, ATP2A2, STAG3, RNF217, DHCR7, DAG1, BCLAF1, SLC4A2, NR4A2, ASPH, ADH1B, VPREB1,
MAT2A, ITLN1, JMJD1C, CDK8, RPS4X, ACTC1, FCN2, IFNE, LPO, BCAT1, PTK6, ACVR1C, ERAS, OAS2, ADORA1, PXN, RPL30, MDFIC, TAGLN, PRKCQ, SLC12A2, PROC, ADRB3, VSIR, FUBP1,
TSPAN16, CA5B, DYNLL1, PRDX5, FOXC1, NECTIN1, IFITM3, SERPINH1, TWIST2, SLC25A4, SCRIB, SATB2, SIGLEC10, UPF3B, NUMA1, EP400, SOX8, CYB561, IAPP, ABCB5, XCR1, CLDN4, WNT2, GREM1, SECISBP2,
LY75-CD302, AMBRA1, TKFC, CDCA5, SPRED1, C1GALT1C1, CDK5RAP2, INAFM1, CYP11A1, NCOA3, UHRF2, UBE2D3, TIMP3, RCC1, DNAAF2, ATOH8, NKX2-5, SLC12A3, ALDOB, SCGB1A1, PRAM1, PRPF19, SLC30A5, ULBP1, HAGH,
FDFT1, GATAD2A, ESRRB, CACNA1C, NR1H3, MTREX, ZBTB24, C1QB, COMMD1, MAT1A, SMG7, IFNK, NFRKB, KDM4C, NPPC, PFKL, EMX1, ACOX1, OAS3, S1PR2, CORIN, DBT, RTN4R, ADCY9, SNRNP200,
HCAR2, PIAS3, ASCL1, NEUROG3, CPSF3, MBNL1, SLC12A7, NAIP, MDK, DOCK2, PRIM1, IGFBP5, LY75, BPTF, HSD3B1, TBX3, CSN2, NONO, KIF20A, GBE1, GPM6B, CPA4, INHBA, OTUD5, FOXF1,
DSG2, ROBO1, VPS4A, MAML2, SMG5, IL27RA, LTV1, PLPP3, SHLD3, WIF1, ALDH1A2, IFITM1, WIPI1, DIS3L2, ESM1, SLC38A1, MAPK9, ABL2, EPS15, PHEX, PTPRT, MUL1, TPT1, NOP53, CTNS,
ARID5B, GUCY2C, TNFSF14, ARPC1B, SIK1, SNRPA, S1PR3, PPP2R3B, SLC30A2, ADGRE2, PNPLA2, IL18RAP, SHARPIN, CD53, SLC52A1, PRDM2, MYL2, UBA52, PDGFC, SLX4IP, MPLKIP, RPA4, RPLP1, OTULIN, CCL13,
AQP3, NEK8, SLC22A6, GSPT1, STAR, CARMIL2, PLA2G6, TLR10, TUB, PNPLA3, LY6E, LPIN3, ISL1, TNS2, RBMS1, SH2D1B, ANTXR1, EEA1, REST, MYBBP1A, EYA1, APOBEC3B, MAP1S, MCCC1, DSP,
HCLS1, PDCD4, IGF2BP1, DDX23, CSNK1E, SSTR5, RAP2A, MDH2, MC4R, CCR4, SHQ1, ARSL, SNRPD1, KCNK3, KIR3DL2, INTS3, FGD5, DMP1, PAM, PTGER3, CTSA, PPP6R3, COX6B1, MYCBP2, NEK9,
C5AR2, HSPE1, CTTNBP2, TAB2, CDC34, RASGRP2, MPP1, ATG10, CLTA, ZNF79, ACTN1, CHP1, IL13RA1, MSI2, MFF, TIPARP, CLDN2, RBM22, RHOB, CTPS1, ATG101, TNFAIP6, CCNT2, GRN, CES2,
GINS1, POLG2, PTH1R, MAN2A1, CRK, PTGER1, KCNRG, LMAN1, PANK1, SULT1B1, TRAF2, KAT8, SULT1A4, SLC26A7, RHCG, DHX15, MYF5, LIMS1, TNFRSF12A, EXOSC3, ZFP36L1, MYOCD, IER3IP1, ENPEP, TCF20,
LAMA3, SYNGAP1, OSCAR, CAMK2A, WDR77, RRN3, HHEX, NKX3-1, STIL, DIAPH2, HSPG2, POLRMT, EEF2K, MTF1, RMND1, UBA6, VNN2, SLC39A4, PDE7B, LACC1, GGCT, CLTC, ULBP2, VPS33B, FZR1,
BMS1, HMCES, MT2A, PSTPIP2, NPC1L1, ELF4, SEPTIN3, KLF9, RBM39, BHLHE40, EIF5, HEBP1, PCK1, PDSS2, GTF2H4, CCKBR, COX6A1, RINT1, GTF3A, PYGB, XCL1, SMARCAD1, ULK2, EDN2, UBE2L3,
DNAJC5, TOMM70, LOXL2, E2F7, BOP1, SRF, OTUD7B, CA8, NDUFS1, PTPRJ, ZNF276, TEX11, NEDD4L, SKOR1, GSTM2, MAZ, SYNE1, TGM1, SULT1A3, PKMYT1, SRSF3, NKX2-2, MAN2C1, PCSK1, HIPK2,
FZD4, AK4, PSCA, SFTPB, UCP3, CLDN3, SLC2A9, BCL3, SH2D3C, RPL39, BMF, CYP11B2, PSPH, ASH1L, SLC39A10, SFPQ, SUCLG2, PEBP1, HNRNPD, SUPT16H, SMIM20, BAG3, SMG9, CCNC, SPAM1,
FAP, NDN, TOMM40, COIL, OGFOD1, SMURF2, UBE2H, ADH1A, ITGA3, SEC31A, RIOK3, MAFF, COX11, ACIN1, AKR1C1, DPP6, SRD5A3, POLH, DLAT, GNL3, TUBB2A, CAST, HLA-DRB5, CPSF6, PDLIM5,
ARHGEF3, CD72, FBXL4, MELK, RPGR, RBBP6, EID1, FOXC2, ACSS1, KRT10, FCN3, TCF12, AFM, PNLDC1, KLB, GRIN2B, KCNE2, FOSL1, PDSS1, SRRT, ETV1, SF3B4, ACAD9, UBASH3A, FGD3,
TUFM, MARCHF5, SMPD2, CAMTA1, ADGRL3, UBL5, ARIH1, ITPKB, RFC3, DCAF15, LILRB4, DUSP12, PAK2, RBM38, BCL9, FES, TRPC1, S100A10, SETD7, SLC44A2, DTYMK, CLOCK, SLC2A5, CHIC2, FBP1,
MGME1, MAGOHB, GNRHR, PGAM5, AASS, DES, DLG4, CSNK2A2, SMC1B, TLX3, CCBE1, CASP4, MCFD2, MAGOH, MRPS16, FSTL1, TTC4, HRH1, SLC10A1, SHOX, RGN, PIK3R4, PLP1, NR4A1AS, ARTN,
CCL27, ZP2, SENP7, COQ6, MND1, HPSE2, APLNR, SLC30A4, RPS19BP1, CD164, PDE6B, LY86, NR1I3, VCAN, VARS1, TSR1, PDCD11, P3H1, SPIB, EIF4B, ALDH3A1, TAC3, SENP5, FBXO5, DLD,
PSMC3, THOC1, PCLAF, COX5A, CHD8, IL23A, KAT7, NAGS, TLE1, ZNF384, SLCO2B1, PSMD4, SF3B3, MTFMT, CAMKK2, PIP, HERC5, ZFPM2, UBR1, ORAI2, SPINK2, GZMK, USP42, SERPINA5, XK,
CSNK2A1, NOL9, TNFSF8, ASH2L, SUOX, ACACA, SLC38A3, RIF1, NFKBIE, YWHAE, DFFB, UTRN, ESX1, IFT172, SLC5A6, PRKAG1, ACSL6, FKBP4, BTG2, SLC4A7, UBE2M, CAMK4, MS4A2, F12, AMPD1,
BOLA1, SLC3A1, SIRT5, NPR1, PALLD, EPHA3, CDCA8, FAT4, UBP1, IER3, TCEA2, VTCN1, C4BPB, NMNAT1, SCN1A, MAP3K8, MTHFS, MPPE1, CALCA, PPP1CB, NSD3, PSMD12, GNA13, TANK, CHD1L,
CTR9, NFIX, NUP210, ARNT2, RPGRIP1L, NABP1, GYS1, H1-4, NPLOC4, DNAJB9, EIF1, CSE1L, KMT2B, CREB3, RAC1, CLCN1, GTPBP4, NDUFAB1, GPNMB, OSMR, HIC1, SLC39A5, USH1C, E2F3, C1QC,
SEPTIN9, TAX1BP1, TPBG, PPP3R1, RACGAP1, DDX46, MTF2, WNT3, FXR1, ATF2, TXNRD3, H1-2, NFYA, TMEM127, EFTUD2, TNFSF13, ATP6AP2, CDX4, PPP2R1A, NDUFV1, GTF2H3, HNRNPL, NTF4, LUM, MFSD2B,
CNOT3, PIM3, ACRBP, PER2, SLC25A5, FCER1A, TRUB2, CASP5, AGL, SLPI, PDHA1, DGAT1, RNLS, BRD7, STEAP4, CSMD3, UNC119, AGRP, ETF1, HNRNPH1, TFCP2, PRKAA1, SENP8, CC2D2A, HADH,
KIF20B, PAX1, KDM3B, LIX1, BCKDHA, LSM11, CHMP2A, CHRM3, RPUSD2, CISD2, FOXD3, DPP9, MARK2, SSRP1, TAAR8, SULT1C4, SAE1, PHPT1, ZCCHC8, LSP1, NGLY1, PFN3, EXT1, ENDOG, TRPM6,
SLC28A1, LMBR1, IRAK3, HMGCL, COL4A4, ANO6, EDC4, KCNK2, SUGP1, LTBR, SP6, TCP1, NDUFS3, RFXANK, ANXA4, NXF1, ZNF711, MPST, ANLN, EMD, CNTLN, AURKC, SLC8A1, CDK2AP1, ITGB4,
REEP5, PITX2, COQ9, SLC16A2, CCNG2, SOCS4, CREG1, GATM, TP53INP1, ASIC3, DDI2, FAM111A, WDR1, CBR1, SDF4, ENPP2, UQCRC2, FOSL2, BGN, CAMKMT, CHAF1A, FLOT1, TRPV6, NDUFS2, MYO5A,
SLC25A32, GTF3C1, CAMK2G, MPV17, METTL14, SULT1A1, PRKAG2, SLC24A5, POLK, EDAR, OPLAH, KDM1B, RNF111, ASL, TNIP1, KMT2E, KIR2DL4, TFAP2A, NDUFA9, FKBP5, PCID2, BMPER, LTA4H, USP30, CIC,
GPR132, KCNA5, PFN4, PFKP, PRKCSH, LRRFIP1, SHB, PRMT6, SUMO4, ALKBH5, SLC25A1, VDAC2, TSEN2, DACT3, ACKR4, SPEN, WWTR1, BRS3, TMPRSS11D, PTCH2, ADCY3, AMER1, MINK1, SORT1, RIOX1,
FBXO15, NOBOX, DNAJC19, ARHGAP26, MAP2K5, KRT76, RFK, TREM2, IFIT2, ROR1, AGPAT2, HRG, SLC30A7, SOX18, MYO7A
